# Gq/11-coupled serotonin receptor activity

Organism: Bos taurus
Source: Gene Ontology annotations
Aspect: molecular function
Evidence codes: IEA electronic annotation

Combining with serotonin and transmitting the signal across the membrane by activation of the Gq/11 subunit of an associated cytoplasmic heterotrimeric G protein complex. The Gq/11 subunit subsequently activates phospholipase C and results in an increase in inositol triphosphate (IP3) levels.

Genes annotated directly (2):
- HTR2A (5-hydroxytryptamine receptor 2A): enables, IEA
- HTR2B (5-hydroxytryptamine receptor 2B): enables, IEA

Identifier: GO:0001587
Synonyms: serotonin receptor activity, coupled via Gq/11
Parent terms: is a G protein-coupled serotonin receptor activity
